Gene set: G-protein coupled peptide receptor activity (GO:0008528)
Species: Caenorhabditis elegans
Database: WormEnrichr library GO Molecular Function 2018
Set type: genes annotated to a Gene Ontology molecular function

Genes (18):
- aex-2 (G-protein coupled receptor aex-2)
- AH9.4 (putative G-protein coupled receptor AH9.4)
- daf-38 (G-protein coupled receptor daf-38)
- fshr-1 (G-protein coupled receptors family 1 profile domain-containing protein)
- gnrr-2 (G-protein coupled receptors family 1 profile domain-containing protein)
- gnrr-3 (G-protein coupled receptors family 1 profile domain-containing protein)
- gnrr-6 (G-protein coupled receptors family 1 profile domain-containing protein)
- lron-14 (eLRR (extracellular Leucine-Rich Repeat) ONly)
- nmur-2 (Neuromedin U receptor homolog nmur-2)
- npr-1 (Neuropeptide receptor npr-1)
- npr-14 (G-protein coupled receptors family 1 profile domain-containing protein)
- npr-21 (G-protein coupled receptors family 1 profile domain-containing protein)
- npr-22 (Neuropeptide receptor 22)
- npr-23 (G-protein coupled receptors family 1 profile domain-containing protein)
- npr-27 (G-protein coupled receptors family 1 profile domain-containing protein)
- pdfr-1 (Calcitonin receptor-like protein 1)
- seb-2
- ZC266.1 (G-protein coupled receptors family 1 profile domain-containing protein)
